Organism: Schizosaccharomyces pombe
Source: PomBase single-locus phenotype annotations

Genes whose perturbation gives this phenotype (1):
- bqt2 (bouquet formation protein Bqt2): bqt2delta (deletion, microscopy) PMID:24954111

Phenotype: spindle microtubules detached from spindle pole body during meiosis I
A physical cellular phenotype observed in the vegetative growth phase of the life cycle in which meiotic spindle microtubules become disconnected from the spindle pole body during the first meiotic nuclear division.
Identifier: FYPO:0006364
Synonyms: meiotic spindle microtubules detached from spindle pole body during meiosis I; spindle microtubules detached from SPB during meiosis I; spindle microtubules detached from spindle pole body during first meiotic nuclear division; spindle pole body detached from spindle microtubules during meiosis I
Parent terms: is a abnormal spindle morphology during meiosis I; is a abnormal spindle pole body morphology during meiosis I
